Structure: epithelium of paramesonephric duct of female, mesonephric portion
Species: Mus musculus
Database: Alliance of Genome Resources curated wild-type expression
Identifier: EMAPA:30070
Parent terms: is a female reproductive system epithelium; part of paramesonephric duct of female, mesonephric portion
Aspect: anatomical structure

Genes expressed here (1):
- Dnmt1 (DNA methyltransferase 1): (TS23, RNA in situ)
